Signature: StemCell_West07_23genes
Species: Homo sapiens
Database: GeneSigDB
Description: Table S5a. Upregulated in ACC relative to Adenoma
Tissue: Stem Cell
Study organism: Human
Platform: affy_U133A
Source paper: PMID 17234769, TableS5a1

Genes (19):
ELOB, HOXB13, PRPF3, CELF3, CDK16, DDX56, MED27, DUOX2, FAT1, TRAIP, GGCT, SLC35C1, WT1-AS, LONRF3, DLL3, NUP88, SAP130, AUNIP, NLE1
